BIOCARTA_CHREBP_PATHWAY
Homo sapiens, MSigDB 2026.2.Hs, BioCarta pathways

ChREBP regulation by carbohydrates and cAMP. Liver is the major site for carbohydrate metabolism (glycolysis and glycogen synthesis) and triglyceride synthesis (lipogenesis). While insulin was long thought to be the major regulator of hepatic gene expression, emerging evidence show that nutrients, in particular, glucose and fatty acids, are also able to regulate hepatic genes. This diagram illustrates how glucose metabolite, rather than glucose itself, contributes to the coordinated regulation of carbohydrate and lipid homeostasis in liver through phosphorylation-dependent regulation of ChREBP (carbohydrate responsive element binding protein). ChREBP is a basic helix-loop helix/leucine zipper (bHLH/LZ) transcription factor, shuttling between the cytoplasm and nucleus in a glucose-responsive manner in hepatocytes. When serum glucose is elevated, glucose transporter (GLUT2) and glucokinase (GCK) allow for rapid uptake and equilibration of intracellular glucose levels. This flux of glucose promotes, via the hexose monophosphate shunt pathway (HMP Shunt), the formation of xylulose-5-phosphate (Xu-5-P), which activates protein phosphatase 2A (PP2A) to dephosphorylate ChREBP (Ser196) and promote its nuclear localization. PP2A further dephosphorylates ChREBP in the nucleus, allowing it to dimerize with the bHLH/LZ transcription factor Max-like protein X (MLX) and activate transcription of a number of glycolytic and lipogenic genes containing a ChoRE, such as liver-type pyruvate kinase (L-PK), acetyl-CoA carboxylase 1 (ACACA), and fatty acid synthase (FASN). Upon starvation or high-fat feeding, intrahepatic levels of cAMP and AMP are elevated to activate protein kinase A (PKA) and AMP-dependent protein kinase (AMPK), respectively. PKA-mediated phosphorylation of Thr666 and Ser626 inhibits the DNA binding capacity of ChREBP; so does AMPK-mediated modification of Ser568. PKA-dependent phosphorylation of Ser196 promotes interaction with 14-3-3 and thus sequesters ChREBP in the cytosol. In summary, the phosphorylated form of ChREBP is rendered inactive due to its diminished DNA binding capacity and subcellular compartmentalization. Glucose metabolism triggers dephosphorylation of ChREBP, allowing it to enter the nucleus and activate the transcription of both glycolytic and lipogenic gene expression in liver. The fact that ChREBP/ mice are intolerant to glucose and insulin resistant suggests that ChREBP may also play a role in the pathogenesis of type 2 diabetes.

Members (19):
- PRKACG (protein kinase cAMP-activated catalytic subunit gamma)
- PRKAR2A (protein kinase cAMP-dependent type II regulatory subunit alpha)
- GNAS (GNAS complex locus)
- PRKAR1B (protein kinase cAMP-dependent type I regulatory subunit beta)
- PRKAG1 (protein kinase AMP-activated non-catalytic subunit gamma 1)
- PRKAR1A (protein kinase cAMP-dependent type I regulatory subunit alpha)
- PRKAA2 (protein kinase AMP-activated catalytic subunit alpha 2)
- MLXIPL (MLX interacting protein like)
- ACSBG1 (acyl-CoA synthetase bubblegum family member 1)
- ACSM1 (acyl-CoA synthetase medium chain family member 1)
- PRKAB1 (protein kinase AMP-activated non-catalytic subunit beta 1)
- PRKAG2 (protein kinase AMP-activated non-catalytic subunit gamma 2)
- PRKAG3 (protein kinase AMP-activated non-catalytic subunit gamma 3)
- PRKAR2B (protein kinase cAMP-dependent type II regulatory subunit beta)
- ADCY1 (adenylate cyclase 1)
- PPP2CA (protein phosphatase 2 catalytic subunit alpha)
- PRKAA1 (protein kinase AMP-activated catalytic subunit alpha 1)
- PRKAB2 (protein kinase AMP-activated non-catalytic subunit beta 2)
- PRKACB (protein kinase cAMP-activated catalytic subunit beta)
